binding of sperm to zona pellucida
Bos taurus, Gene Ontology annotations

The process in which the sperm binds to the zona pellucida glycoprotein layer of the egg. The process begins with the attachment of the sperm plasma membrane to the zona pellucida and includes attachment of the acrosome inner membrane to the zona pellucida after the acrosomal reaction takes place.

Identifier: GO:0007339
Parent terms: is a sperm-egg recognition
Aspect: biological process
Evidence codes: IBA biological aspect of ancestor; IEA electronic annotation; IPI physical interaction; ISS sequence or structural similarity

Genes annotated directly (6):
- FETUB (fetuin B): involved in, ISS; IBA; IEA
- PRSS37 (serine protease 37): involved in, ISS
- ZP2 (zona pellucida glycoprotein 2): involved in, IBA; ISS PMID:22472438
- ZP3 (zona pellucida glycoprotein 3): involved in, IPI with ZP4 PMID:17894824; IEA; IBA
- ZP4 (zona pellucida glycoprotein 4): involved in, IPI with ZP4 PMID:17894824; IBA
- ZPBP2 (zona pellucida binding protein 2): involved in, IEA; IBA

Genes annotated directly: involved in, IBA (9):
ADAM18, ADAM2, ADAM3A, IZUMO1, LOC100847151, LOC101910148, LOC112442047, LOC112442048, LOC112445787

Genes annotated directly: involved in, IEA (7):
- VDAC2 (voltage dependent anion channel 2)
- FER1L5 (fer-1 like family member 5)
- SPA17 (sperm autoantigenic protein 17)
- A0AAA9ST46
- PRSS55 (serine protease 55)
- UBAP2L (ubiquitin associated protein 2 like)
- SPACA4 (sperm acrosome associated 4)
